microRNA set: gastrulation (GO:0007369)
Species: Mus musculus
Database: miEAA, GO Annotations indirect mature

microRNAs (79):
mmu-miR-3470b, mmu-miR-140-3p, mmu-miR-297b-3p, mmu-miR-466m-3p, mmu-miR-669c-3p, mmu-miR-466e-3p, mmu-miR-466e-5p, mmu-miR-466n-5p, mmu-miR-488-3p, mmu-miR-18a-5p, mmu-miR-125b-1-3p, mmu-miR-26a-5p, mmu-miR-149-5p, mmu-miR-497b, mmu-miR-1983, mmu-miR-466b-3p, mmu-miR-466q, mmu-miR-23b-3p, mmu-miR-466d-3p, mmu-miR-466c-3p, mmu-miR-466f-3p, mmu-miR-17-5p, mmu-miR-129-1-3p, mmu-miR-324-3p, mmu-miR-18b-5p,
mmu-miR-196b-5p, mmu-miR-1198-5p, mmu-miR-9-5p, mmu-miR-138-5p, mmu-miR-122-5p, mmu-miR-301b-3p, mmu-miR-5125, mmu-miR-1a-3p, mmu-miR-425-5p, mmu-miR-184-3p, mmu-miR-124-3p, mmu-miR-27a-3p, mmu-miR-340-5p, mmu-miR-883a-5p, mmu-miR-466p-3p, mmu-miR-1b-5p, mmu-miR-150-5p, mmu-miR-329-3p, mmu-miR-196a-5p, mmu-miR-24-3p, mmu-miR-140-5p, mmu-miR-466l-5p, mmu-miR-511-3p, mmu-miR-23b-5p, mmu-miR-129-2-3p,
mmu-miR-1896, mmu-miR-467f, mmu-miR-412-3p, mmu-miR-466a-3p, mmu-miR-466n-3p, mmu-miR-541-5p, mmu-miR-26b-5p, mmu-miR-3087-3p, mmu-miR-30e-5p, mmu-miR-466k, mmu-miR-466p-5p, mmu-miR-669m-3p, mmu-miR-467g, mmu-miR-344f-3p, mmu-miR-27b-3p, mmu-miR-7b-5p, mmu-miR-471-3p, mmu-miR-136-5p, mmu-miR-133a-3p, mmu-miR-1187, mmu-miR-15a-5p, mmu-miR-146b-5p, mmu-miR-466a-5p, mmu-miR-1943-5p, mmu-miR-466i-5p,
mmu-miR-466o-3p, mmu-miR-362-3p, mmu-miR-211-5p, mmu-miR-466d-5p
